blue light photoreceptor activity
Caenorhabditis elegans, Gene Ontology annotations

The function of absorbing and responding to electromagnetic radiation with a wavelength of approximately 400-470nm. The response may involve a change in conformation.

Identifier: GO:0009882
Parent terms: is a photoreceptor activity
Aspect: molecular function
Evidence codes: IDA direct assay; IMP mutant phenotype

Genes annotated directly (1):
- lite-1 (High-energy light unresponsive protein 1): enables, IMP PMID:18687026; IDA PMID:27863243
